Relations of Homo sapiens GTF2A1L in MSigDB transcription factor motif sets, through Pathway Commons

GTF2A1L has its expression controlled by CUX1; FOXO3; FOXO4; LEF1; NRF1; PITX2; PRRX2; TAL1; TCF3; ZNF384.